Organism: Arabidopsis thaliana
Source: Gene Ontology annotations
Aspect: molecular function
Evidence codes: IDA direct assay

Genes annotated directly (1):
- AT4G17830 (Peptidase M20/M25/M40 family protein): enables, IDA PMID:38441834

GO term: metallodipeptidase activity
Catalysis of the hydrolysis of a dipeptide by a mechanism in which water acts as a nucleophile, one or two metal ions hold the water molecule in place, and charged amino acid side chains are ligands for the metal ions.
Identifier: GO:0070573
Synonyms: metallo-exo-dipeptidase activity; metalloexodipeptidase activity
Parent terms: is a metalloexopeptidase activity; is a dipeptidase activity
